# isolated cryptophthalmia

Organism: Mus musculus
Source: Rat Genome Database disease ontology annotations
Evidence codes: IAGP association of genotype and phenotype; ISO sequence orthology

A cryptophthalmia characterized by absence of the eyelids with skin covering the eye and often an underlying malformed eye.

Genes annotated directly (2):
- Frem1 (Fras1 related extracellular matrix protein 1): IAGP PMID:23221805; IAGP PMID:23536828
- Frem2 (Fras1 related extracellular matrix protein 2): IAGP from MouseDO; ISO from OMIM; ISO from ClinVar PMID:18203166

Identifier: DOID:0111717
Synonyms: CRYPTOP; Cryptophthalmos with Microphthalmia and Peters Anomaly; isolated unilateral or bilateral cryptophthalmos; simple ankyloblepharon
Parent terms: is a cryptophthalmia
